# regulation of aldosterone metabolic process

Organism: Bos taurus
Source: Gene Ontology annotations
Aspect: biological process
Evidence codes: ISA sequence alignment

Any process that modulates the frequency, rate or extent of the chemical reactions and pathways involving aldosterone.

Genes annotated directly (1):
- KCNMA1 (potassium calcium-activated channel subfamily M alpha 1): involved in, ISA PMID:8973172

Further genes annotated to more specific terms (5):
- BMP6 (bone morphogenetic protein 6)
- BMP5 (bone morphogenetic protein 5)
- DKK3 (dickkopf WNT signaling pathway inhibitor 3)
- CLCN2 (chloride voltage-gated channel 2)
- WNT4 (Wnt family member 4)

Identifier: GO:0032344
Synonyms: regulation of aldosterone metabolism
Parent terms: is a regulation of ketone metabolic process; is a regulation of steroid metabolic process; is a regulation of hormone metabolic process; is a regulation of small molecule metabolic process
Regulates: regulates aldosterone metabolic process
Child terms with annotated genes: regulation of aldosterone biosynthetic process (5)
